Organism: Homo sapiens
Source: miEAA, miRPathDB GO Biological process mature

microRNAs (6):
hsa-miR-144-3p, hsa-miR-214-3p, hsa-miR-29a-3p, hsa-miR-29b-3p, hsa-miR-543, hsa-miR-9-5p

microRNA set: neuron-neuron synaptic transmission
